# DLCT6b_100, allen brain

Organism: Homo sapiens
Source: Human Reference Atlas ASCT+B tables
Organ: allen brain
References: Siletti, Kimberly et al. 2022. "Transcriptomic diversity of cell types across the adult human brain." bioRxiv. https://doi.org/10.1101/2022.10.12.511898; https://doi.org/10.1101/2022.10.12.511898

Gene markers (4):
LINC02232, RXFP1, SEMA5A, SULF1

Located in: gray matter of forebrain
